Organism: Rattus norvegicus
Source: MSigDB C2, Enrichment Map gene sets
Note: members projected from human orthologs

Genes (23):
Il11, Csf1, Il10, Tgfb1, Il1a, Il15, Ifng, Il5, Tnf, Il2, Ifna1l1, Tgfb2, Il6, Tgfb3, Cd4, Il4, Csf2, Pdgfa, Il13, Il7, Ifnb1, RT1-Db1, RT1-Da

Pathway: BIOCARTA_INFLAM_PATHWAY
